Organism: Homo sapiens
Source: Harmonizome dataset PFOCR Pathway Figure Associations 2023
Set type: pathway

Genes (11):
- CEPT1 (choline/ethanolamine phosphotransferase 1)
- CHPT1 (choline phosphotransferase 1)
- G6PD (glucose-6-phosphate dehydrogenase)
- PC (pyruvate carboxylase)
- PCYT2 (phosphate cytidylyltransferase 2, ethanolamine)
- PGD (phosphogluconate dehydrogenase)
- PGLS (6-phosphogluconolactonase)
- PTDSS1 (phosphatidylserine synthase 1)
- PTDSS2 (phosphatidylserine synthase 2)
- RPE (ribulose-5-phosphate-3-epimerase)
- RPIA (ribose 5-phosphate isomerase A)

Set: PMC3159974__F4
Predicted synthetic lethal gene pairs in TCA cycle (A), phosphatidylserine biosynthesis (B) and pentose-phosphate pathway (C) (Pathway Figure Optical Character Recognition, )
Study: PMC3159974
Link: https://pfocr.wikipathways.org/figures/PMC3159974__F4.html
